potassium ion export across plasma membrane
Candida albicans SC5314, Gene Ontology annotations

The directed movement of potassium ions from inside of a cell, across the plasma membrane and into the extracellular region.

Identifier: GO:0097623
Synonyms: potassium export across plasma membrane; potassium ion export from cell
Parent terms: is a potassium ion transmembrane transport; is a export across plasma membrane
Aspect: biological process
Evidence codes: IEA electronic annotation

Genes annotated directly (1):
- ENA2 (Na(+)-exporting P-type ATPase): acts upstream of or within, IEA
